# Disruption of postsynaptic signaling by CNV

Organism: Homo sapiens
Source: Harmonizome dataset WikiPathways Pathways 2024
Set type: pathway
Association: protein-pathway associations from curated pathways
Measurement: association by literature curation

Genes (33):
ARC, CAMK2A, CAMK2B, CAMK2D, CAMK2G, CYFIP1, DLG1, DLG2, DLGAP1, FMR1, GRIN1, GRIN2A, GRIN2B, GRIN2C, GRIN2D, GRM1, HOMER1, MAPK1, MAPK3, NLGN1, NLGN2, NLGN3, NLGN4X, NRXN1, NRXN2,
NRXN3, RPH3A, RYR2, SHANK1, STX1A, SYNGAP1, TJP1, YWHAG

Link: https://www.wikipathways.org/pathways/WP4875.html
